RNA polymerase transcription factor SL1 complex (GO:0005668)
Mus musculus, miEAA, GO Annotations indirect mature

microRNAs (9):
mmu-miR-3085-3p, mmu-miR-3064-5p, mmu-miR-5125, mmu-miR-3470b, mmu-miR-3087-3p, mmu-miR-3474, mmu-miR-3110-5p, mmu-miR-292a-5p, mmu-miR-290a-5p
